Notochord cell, Intervertebral disc
Homo sapiens, CellMarker 2.0

Papers: Spatially defined single-cell transcriptional profiling characterizes diverse chondrocyte subtypes and nucleus pulposus progenitors in human intervertebral discs. Bone research 2021 (PMID 34400611)
Tissue: Intervertebral disc
Condition: normal

Marker genes (3):
- KRT8 (keratin 8): experiment (PMID 34400611)
- SALL3 (spalt like transcription factor 3): experiment (PMID 34400611)
- TBXT (T-box transcription factor T): experiment (PMID 34400611)
